Rhodotorula glutinis: curated Gene Ontology annotations
Source: UniProt-GOA
Evidence codes: IDA direct assay; NAS non-traceable author statement

acyl carrier activity (molecular function, GO:0000036)
- Q96UQ7 (Large ribosomal subunit protein P2): enables, IDA PMID:12869567

structural constituent of ribosome (molecular function, GO:0003735)
- Q96UQ7: enables, NAS PMID:12869567

fatty acid biosynthetic process (biological process, GO:0006633)
- Q96UQ7: involved in, IDA PMID:12869567

lipid biosynthetic process (biological process, GO:0008610)
- Q96UQ7: involved in, NAS PMID:12869567

ribosome (cellular component, GO:0005840)
- Q96UQ7: located in, NAS PMID:12869567
